Organism: Caenorhabditis elegans
Source: Gene Ontology annotations
Aspect: molecular function
Evidence codes: IBA biological aspect of ancestor; IEA electronic annotation

Genes annotated directly (2):
- set-27 (protein-histidine N-methyltransferase): enables, IEA; IBA
- metl-18 (protein-histidine N-methyltransferase): enables, IEA; IBA

GO term: protein-L-histidine N-tele-methyltransferase activity
Catalysis of the reaction: L-histidyl-[protein] + S-adenosyl-L-methionine = N(tele)-methyl-L-histidyl-[protein] + S-adenosyl-L-homocysteine.
Identifier: GO:0018064
Synonyms: peptidyl-histidine N-methyltransferase activity
Parent terms: is a N-methyltransferase activity; is a protein methyltransferase activity; is a S-adenosylmethionine-dependent methyltransferase activity
